Organism: Homo sapiens
Source: TransmiR v3, ChIP-seq

Level 1: binding at a predicted promoter (11):
hsa-mir-10401, hsa-mir-12136, hsa-mir-6724-2, hsa-mir-4477a, hsa-mir-3648-2, hsa-mir-6724-1, hsa-mir-10396a, hsa-mir-6724-4, hsa-mir-6724-3, hsa-mir-10396b, hsa-mir-3648-1

Level 2: binding at a promoter supported by high-throughput data (1):
hsa-mir-6766

Transcription factor: MAPK14 (mitogen-activated protein kinase 14)
